PMC7501624-40246 2020 281 MOESM1 ESM.docx-0-SATB2 SATB2
Homo sapiens, Enrichr library Rummagene transcription factors

Study: PMC7501624
Set type: gene sets mined from supplementary tables of open-access papers
Resource: https://rummagene.com/

Genes (26):
- SLC6A8 (solute carrier family 6 member 8)
- SCN1A (sodium voltage-gated channel alpha subunit 1)
- SETD5 (SET domain containing 5)
- SMARCB1 (SWI/SNF related BAF chromatin remodeling complex subunit B1)
- SLC35C1 (solute carrier family 35 member C1)
- SLC2A1 (solute carrier family 2 member 1)
- SLC35A2 (solute carrier family 35 member A2)
- SPTAN1 (spectrin alpha, non-erythrocytic 1)
- SMC1A (structural maintenance of chromosomes 1A)
- SHANK3 (SH3 and multiple ankyrin repeat domains 3)
- SMS (spermine synthase)
- SLC6A1 (solute carrier family 6 member 1)
- SMARCA2 (SWI/SNF related BAF chromatin remodeling complex subunit ATPase 2)
- SKI (SKI proto-oncogene)
- STXBP1 (syntaxin binding protein 1)
- SETBP1 (SET binding protein 1)
- STIL (STIL centriolar assembly protein)
- SGSH (N-sulfoglucosamine sulfohydrolase)
- SLC25A15 (solute carrier family 25 member 15)
- SMARCA4 (SWI/SNF related BAF chromatin remodeling complex subunit ATPase 4)
- SLC9A6 (solute carrier family 9 member A6)
- SRD5A3 (steroid 5 alpha-reductase 3)
- SCN2A (sodium voltage-gated channel alpha subunit 2)
- SCN8A (sodium voltage-gated channel alpha subunit 8)
- SYN1 (synapsin I)
- SMARCE1 (SWI/SNF related BAF chromatin remodeling complex subunit E1)
